positive regulation of cAMP-mediated signaling
Homo sapiens, Harmonizome dataset GO Biological Process Annotations 2023

Any process which activates, maintains or increases the frequency, rate or extent of cAMP-mediated signaling, a series of molecular signals in which a cell uses cyclic AMP to convert an extracellular signal into a response. (Gene Ontology, GO_0043950)

Link: http://amigo.geneontology.org/amigo/term/GO_0043950
Set type: biological process
Association: gene-biological process associations from curated gene annotations
Measurement: association by literature curation

Genes (7):
- FFAR4 (free fatty acid receptor 4)
- GPR61 (G protein-coupled receptor 61)
- GPR62 (G protein-coupled receptor 62)
- OR51E2 (olfactory receptor family 51 subfamily E member 2)
- POMC (proopiomelanocortin)
- RAPGEF2 (Rap guanine nucleotide exchange factor 2)
- SCTR (secretin receptor)
